Oryza sativa Japonica Group: curated Gene Ontology annotations (part 5 of 13)
Source: UniProt-GOA
Evidence codes: EXP inferred from experiment; IC inferred by curator; IDA direct assay; IEP expression pattern; IGC genomic context; IGI genetic interaction; IMP mutant phenotype; IPI physical interaction; ISO sequence orthology; ISS sequence or structural similarity; NAS non-traceable author statement; RCA reviewed computational analysis; TAS traceable author statement

response to absence of light (biological process, GO:0009646)
- AOC: involved in, IMP PMID:14605232
- ILI5: involved in, IEP PMID:27879391
- CGA1: involved in, IEP PMID:23548780
- CATB: involved in, IEP

response to alkaline pH (biological process, GO:0010446)
- GDH3: involved in, IEP PMID:22655071
- GDH2: involved in, IEP PMID:22655071

response to aluminum ion (biological process, GO:0010044)
- CDT4: involved in, IDA PMID:23888867
- ABCB25: involved in, IMP PMID:22035218
- NRAT1: involved in, IMP PMID:20937890
- ASR5: involved in, IMP PMID:22676236
- STAR1: involved in, IMP PMID:19244140
- STAR2: involved in, IMP PMID:19244140
- 4CL4: involved in, IMP PMID:32989851
- CDT3: involved in, IEP (occurs in PO:0009005) PMID:23888867; involved in, IDA PMID:23888867; involved in, IMP PMID:23888867
- STAR3: involved in, IMP PMID:19880795

response to ammonium ion (biological process, GO:0060359)
- LOC_Os01g48960: involved in, IEP PMID:17350935

response to arsenic-containing substance (biological process, GO:0046685)
- HSP17.7 (17.7 kDa class I heat shock protein): involved in, IEP PMID:15803416
- HSP17.4 (17.4 kDa class I heat shock protein): involved in, IEP PMID:15803416
- HSP18.1 (18.1 kDa class I heat shock protein): involved in, IEP PMID:15803416
- IRO2: involved in, IEP PMID:26793232

response to auxin (biological process, GO:0009733)
- IAA7 (Auxin-responsive protein IAA7): involved in, IC PMID:16200395
- Os01g0797600: involved in, IEP PMID:26307379
- GH3.7 (Probable indole-3-acetic acid-amido synthetase GH3.7): involved in, IC PMID:16488558
- IAA11 (Auxin-responsive protein IAA11): involved in, IC PMID:16200395
- IAA15 (Auxin-responsive protein IAA15): involved in, IC PMID:16200395
- BLE3: involved in, IEP PMID:16808934
- GH3.6 (Probable indole-3-acetic acid-amido synthetase GH3.6): involved in, IC PMID:16488558
- IAA20 (Auxin-responsive protein IAA20): involved in, IC PMID:16200395
- IAA14 (Auxin-responsive protein IAA14): involved in, IC PMID:16200395
- GH3.3 (Jasmonoyl--L-amino acid synthetase GH3.3): involved in, IC PMID:16488558
- GH3.9 (Probable indole-3-acetic acid-amido synthetase GH3.9): involved in, IC PMID:16488558
- IAA9 (Auxin-responsive protein IAA9): involved in, IC PMID:16200395
- IAA26 (Auxin-responsive protein IAA26): involved in, IC PMID:16200395
- GH3.4 (Probable indole-3-acetic acid-amido synthetase GH3.4): involved in, IC PMID:16488558
- GH3.12 (Probable indole-3-acetic acid-amido synthetase GH3.12): involved in, IC PMID:16488558
- GH3.13 (Probable indole-3-acetic acid-amido synthetase GH3.13): involved in, IC PMID:16488558
- RCN1: involved in, IEP PMID:22996334
- IAA18 (Auxin-responsive protein IAA18): involved in, IC PMID:16200395
- IAA3 (Auxin-responsive protein IAA3): involved in, IC PMID:16200395
- GH3.5 (Jasmonoyl--L-amino acid synthetase GH3.5): involved in, IC PMID:16488558
- IAA12 (Auxin-responsive protein IAA12): involved in, IC PMID:16200395
- IAA19 (Auxin-responsive protein IAA19): involved in, IC PMID:16200395
- IAA17 (Auxin-responsive protein IAA17): involved in, ISS PMID:16200395
- Os01g0288200 (Os01g0288200 protein): involved in, IC PMID:16200395
- IAA8 (Auxin-responsive protein IAA8): involved in, ISS PMID:16200395
- GH3.2 (Probable indole-3-acetic acid-amido synthetase GH3.2): involved in, IC PMID:16488558
- IAA1 (Auxin-responsive protein IAA1): involved in, IC PMID:16200395
- CCD7: involved in, IMP PMID:17092317
- RAA1: involved in, IDA PMID:15247372
- OAT: involved in, IEP PMID:23116672
- IAA24 (Auxin-responsive protein IAA24): involved in, ISS PMID:16200395
- IAA6: involved in, IC PMID:16200395
- IAA2 (Auxin-responsive protein IAA2): involved in, IC PMID:16200395
- IAA21 (Auxin-responsive protein IAA21): involved in, IC PMID:16200395
- GH3.11 (Probable indole-3-acetic acid-amido synthetase GH3.11): involved in, IC PMID:16488558
- GH3.10 (Putative indole-3-acetic acid-amido synthetase GH3.10): involved in, IC PMID:16488558
- GH3.1 (Probable indole-3-acetic acid-amido synthetase GH3.1): involved in, IC PMID:16488558
- BG1: involved in, IEP PMID:26283354

response to bacterium (biological process, GO:0009617)
- CATA: involved in, IEP PMID:27185545
- CATC: involved in, IEP PMID:27185545
- WRKY62: involved in, IEP PMID:16528562
- ABCG43: involved in, IEP PMID:35640876
- WRKY71: involved in, IEP PMID:16919842
- WRKY76 (WRKY transcription factor WRKY76): involved in, IEP PMID:16528562

response to blue light (biological process, GO:0009637)
- AOC: involved in, IMP PMID:19184094
- PSBS2 (Photosystem II 22 kDa protein 2, chloroplastic): involved in, IEP PMID:9055819

response to brassinosteroid (biological process, GO:0009741)
- IBH1 (Transcription factor IBH1): involved in, IEP PMID:20009022
- ILI4: involved in, IEP PMID:29610209; involved in, IMP PMID:19648232
- BLE3: involved in, IMP PMID:16808934
- RLI1: NOT involved in, IEP PMID:29610209
- BZR1 (Protein BZR1 homolog 1): involved in, IMP PMID:17699623
- CKI1: involved in, IMP PMID:14535884
- ILI5: involved in, IEP PMID:27879391
- SPX2: NOT involved in, IEP PMID:29610209
- SPX1: NOT involved in, IEP PMID:29610209
- OAT: involved in, IEP PMID:23116672
- BHLH154 (Transcription factor ILI1): involved in, IEP PMID:20009022

response to cadmium ion (biological process, GO:0046686)
- HSP17.7: involved in, IEP PMID:15803416
- CDT4: involved in, IEP PMID:19017626
- HSP17.4: involved in, IEP PMID:15803416
- HSP18.1: involved in, IEP PMID:15803416
- CATC: involved in, IEP PMID:28969789
- IRO2: involved in, IEP PMID:27412910
- ABCG43: involved in, IEP PMID:35640876
- CDT2: involved in, IEP PMID:19017626
- CDT1: involved in, IEP PMID:19017626
- CDT5: involved in, IEP PMID:19017626
- CATB: involved in, IEP PMID:28969789

response to calcium ion (biological process, GO:0051592)
- VLN1: NOT involved in, IDA PMID:20807878
- VLN3: involved in, IDA PMID:20807878

response to carbon dioxide (biological process, GO:0010037)
- SUS1 (Sucrose synthase 1): involved in, IEP PMID:18713413

response to chitin (biological process, GO:0010200)
- WRKY62: involved in, IEP PMID:23462973
- WRKY28: involved in, IEP PMID:23462973
- RLK10 (LysM domain receptor-like kinase 10): involved in, IDA PMID:21070404
- WRKY71: involved in, IEP PMID:23462973
- WRKY76: involved in, IEP PMID:23462973

response to cold (biological process, GO:0009409)
- WRKY45-1: involved in, IDA PMID:21725029
- Os01g0797600: involved in, IEP PMID:19429605; involved in, IMP PMID:19429605
- CYL4 (Cyclase-like protein 4): involved in, IMP PMID:25974367
- LTI6A: involved in, IEP PMID:15656983
- ABI5: involved in, IMP PMID:18236009
- MPK5: involved in, IMP PMID:12615946
- ACA5 (Calcium-transporting ATPase 5, plasma membrane-type): involved in, IMP PMID:24992889
- MYB3R-2: involved in, IMP PMID:19279197
- AP2-5: involved in, IEP PMID:24923192
- G6PGH1: involved in, IEP
- GL1-4: involved in, IEP PMID:19322663
- CPK13: involved in, IMP PMID:10929125
- STRK1: involved in, IEP PMID:19825577
- TRXH: involved in, IEP PMID:19665023
- GL1-1 (Very-long-chain aldehyde decarbonylase GL1-1): involved in, IEP PMID:19322663
- TPP1 (Probable trehalose-phosphate phosphatase 1): involved in, IGI PMID:17257172
- PYL9: involved in, IMP PMID:26362328
- CKI1: involved in, IMP PMID:24635058
- MYB2: involved in, IMP PMID:22301384
- MYB4: involved in, IMP PMID:20807373
- NAC048: involved in, IMP PMID:18273684
- G6PGH2: involved in, IEP
- GL1-6 (Very-long-chain aldehyde decarbonylase GL1-6): involved in, IEP PMID:19322663
- ADC1 (Arginine decarboxylase 1): involved in, IEP PMID:16769152
- GDH2: involved in, IEP PMID:26230579
- WRKY71: involved in, IEP PMID:14645724; involved in, IEP PMID:23495849
- CPK7 (Calcium-dependent protein kinase 7): involved in, IMP PMID:15604699
- PYL3: involved in, IMP PMID:26362328

response to copper ion (biological process, GO:0046688)
- HSP17.7: involved in, IEP PMID:15803416
- HSP17.4: involved in, IEP PMID:15803416
- HSP18.1: involved in, IEP PMID:15803416

response to cytokinin (biological process, GO:0009735)
- Os01g0797600: involved in, IEP PMID:26307379
- CGA1: involved in, IEP PMID:23548780

response to endoplasmic reticulum stress (biological process, GO:0034976)
- BZIP39 (bZIP transcription factor 39): involved in, IMP PMID:22084314
- BZIP50 (bZIP transcription factor 50): involved in, IMP PMID:22050533
- BZIP60 (bZIP transcription factor 60): involved in, IMP PMID:22050533
- IRE1 (Serine/threonine-protein kinase/endoribonuclease IRE1): involved in, IMP PMID:22050533

response to ethanol (biological process, GO:0045471)
- HSP17.7: involved in, IEP PMID:15803416
- HSP17.4: involved in, IEP PMID:15803416
- HSP18.1: involved in, IEP PMID:15803416

response to ethylene (biological process, GO:0009723)
- ETR2: involved in, IMP PMID:19417056
- Os01g0797600: involved in, IEP PMID:23420309; involved in, IEP PMID:21854687
- SAG39: involved in, IEP PMID:20439547
- AOC: involved in, IEP
- IRO2: involved in, IEP PMID:21112958
- WRKY71: involved in, IEP PMID:16919842

response to far red light (biological process, GO:0010218)
- AOC: involved in, IMP PMID:15570396; involved in, IMP PMID:19184094

response to flooding (biological process, GO:0009413)
- GA20OX2: involved in, IMP PMID:30002253
- OAT: involved in, IEP PMID:23116672

response to freezing (biological process, GO:0050826)
- LEA17: involved in, IDA PMID:23024799

response to fungus (biological process, GO:0009620)
- WRKY62: involved in, IEP PMID:16528562
- WRKY28: involved in, IEP PMID:21726398
- WRKY71: involved in, IEP PMID:18175928; involved in, IEP PMID:21726398
- WRKY76: involved in, IEP PMID:16528562

response to gamma radiation (biological process, GO:0010332)
- EME1: involved in, IEP PMID:12869764

response to gibberellin (biological process, GO:0009739)
- SAG39: involved in, IEP PMID:20439547
- Os08g0141300 (MSP domain-containing protein): involved in, IMP PMID:17052323
- WRKY24: involved in, IDA PMID:15618416
- RCN1: involved in, IEP PMID:22996334
- WRKY51: involved in, IDA PMID:15618416; involved in, IDA PMID:16623886
- MYBS3: involved in, IEP PMID:12172034
- MYBS1: involved in, IEP PMID:12172034
- GID1 (Gibberellin receptor GID1): involved in, IC PMID:16193045
- MYBS2: involved in, IEP PMID:12172034
- WRKY71: involved in, IDA PMID:15047897; involved in, IDA PMID:19199048; involved in, IDA PMID:16623886
- CGA1: involved in, IEP PMID:23548780

response to glucose (biological process, GO:0009749)
- HXK5 (Hexokinase-5): involved in, IMP PMID:19010999
- HXK6 (Hexokinase-6): involved in, IMP PMID:19010999

response to heat (biological process, GO:0009408)
- DREB2B: involved in, IMP PMID:20049613
- HSP17.7: involved in, IEP PMID:15803416; involved in, IEP PMID:19703271
- HSP16.9B (16.9 kDa class I heat shock protein 2): involved in, IEP PMID:15803416; involved in, IEP PMID:19135278
- HSP17.4: involved in, IEP PMID:15803416; involved in, IEP PMID:19703271
- HSP16.9A: involved in, IEP PMID:15803416; involved in, IEP PMID:19703271; involved in, IDA PMID:10548530
- HSP23.2 (23.2 kDa heat shock protein): involved in, IEP PMID:19703271
- HSP17.9B (17.9 kDa heat shock protein 2): NOT involved in, IEP PMID:15803416
- HSP18.0 (18.0 kDa class II heat shock protein): involved in, IEP PMID:19703271
- HSP17.8 (17.8 kDa heat shock protein): involved in, IEP PMID:19703271
- HSP18.1: involved in, IEP PMID:15803416
- HSP17.9A (17.9 kDa class I heat shock protein): involved in, IEP PMID:15803416; involved in, IEP PMID:19703271
- CATA: involved in, IEP PMID:29464319
- HSP18.6 (18.6 kDa class III heat shock protein): involved in, IEP PMID:19703271
- HSP23.6 (23.6 kDa heat shock protein, mitochondrial): involved in, IEP PMID:19703271
- RCN1: involved in, IEP PMID:22996334
- HSP16.6 (16.6 kDa heat shock protein): involved in, IEP PMID:15803416
- HSP16.9C (16.9 kDa class I heat shock protein 3): involved in, IEP PMID:15803416
- HSP21.9 (21.9 kDa heat shock protein): involved in, IEP PMID:19703271
- HSP18.8 (18.8 kDa class V heat shock protein): involved in, IEP PMID:19703271
- OAT: involved in, IEP PMID:23116672
- HSP26.2 (26.2 kDa heat shock protein, mitochondrial): involved in, IEP PMID:19703271
- HSP26.7 (26.7 kDa heat shock protein, chloroplastic): involved in, IEP PMID:19135278; involved in, IEP PMID:19703271
- HSP16.0 (16.0 kDa heat shock protein, peroxisomal): involved in, IEP PMID:19703271
- CATB: involved in, IEP PMID:29464319
- HSP24.1 (24.1 kDa heat shock protein, mitochondrial): involved in, IEP PMID:19135278; involved in, IEP PMID:19703271

response to herbivore (biological process, GO:0080027)
- Os01g0797600: involved in, IEP PMID:21831212
- NPR1: involved in, IMP PMID:22694163

response to high light intensity (biological process, GO:0009644)
- EME1: involved in, IEP PMID:12869764
- PSBS1: involved in, IDA PMID:25259844

response to hydrogen peroxide (biological process, GO:0042542)
- HSP17.7: involved in, IEP PMID:15803416
- HSP17.4: involved in, IEP PMID:15803416
- AOC: involved in, IEP
- HSP18.1: involved in, IEP PMID:15803416
- CATA: involved in, IEP
- CATC: involved in, IEP
- CATB: involved in, IEP

response to insect (biological process, GO:0009625)
- Os01g0797600: involved in, IEP PMID:21831212
- AOC: involved in, IEP PMID:25239066

response to iron ion starvation (biological process, GO:1990641)
- DMAS1: involved in, IEP PMID:16926158; involved in, IEP PMID:18224446; involved in, IEP PMID:19737364
- CSN6 (COP9 signalosome complex subunit 6): involved in, IDA PMID:27137867
- IRO2: involved in, IEP PMID:21331630; involved in, IEP PMID:16887895; involved in, IEP PMID:19737364
- CSN5 (COP9 signalosome complex subunit 5): involved in, IDA PMID:27137867

response to jasmonic acid (biological process, GO:0009753)
- COI1A: involved in, IEP PMID:32504578
- Os01g0797600: involved in, IEP PMID:21831212
- AOC: involved in, IEP PMID:25239066; involved in, IEP PMID:18786507; involved in, IEP PMID:14559225
- AGO1A (Protein argonaute 1A): involved in, IEP PMID:32504578
- RCN1: involved in, IEP PMID:22996334
- JAMYB: involved in, IEP PMID:32504578
- TIFY10A (Protein TIFY 10a): involved in, IEP PMID:32504578
- KSL2: involved in, IEP PMID:25824047
- OAT: involved in, IEP PMID:23116672
- AGO18: involved in, IEP PMID:32504578; involved in, IMP PMID:32504578
- WRKY71: involved in, IEP PMID:16919842
- AGO1B (Protein argonaute 1B): involved in, IEP PMID:32504578

response to karrikin (biological process, GO:0080167)
- D14L: involved in, IDA PMID:26680197

response to light stimulus (biological process, GO:0009416)
- GH3.7: involved in, IC PMID:16488558
- AOC: involved in, IMP PMID:14605232
- GH3.6: involved in, IC PMID:16488558
- GH3.3: involved in, IC PMID:16488558
- GH3.9: involved in, IC PMID:16488558
- CATA: involved in, IEP
- GH3.4: involved in, IC PMID:16488558
- GH3.12: involved in, IC PMID:16488558
- GH3.13: involved in, IC PMID:16488558
- CATC: involved in, IEP
- GH3.5: involved in, IC PMID:16488558
- GH3.2: involved in, IC PMID:16488558
- IRL4 (Plant intracellular Ras-group-related LRR protein 4): involved in, IEP PMID:20949308
- GH3.11: involved in, IC PMID:16488558
- GH3.10: involved in, IC PMID:16488558
- CGA1: involved in, IEP PMID:23548780
- GH3.1: involved in, IC PMID:16488558
- IRL5 (Plant intracellular Ras-group-related LRR protein 5): involved in, IEP PMID:20949308

response to metal ion (biological process, GO:0010038)
- AOC: involved in, IEP

response to molecule of bacterial origin (biological process, GO:0002237)
- WRKY71: involved in, IEP PMID:18175928

response to molecule of fungal origin (biological process, GO:0002238)
- WRKY71: involved in, IEP PMID:18175928

response to nitrate (biological process, GO:0010167)
- RLI1: involved in, IEP PMID:33316467; involved in, IMP PMID:33316467
- NSHB2: involved in, IEP PMID:15695464
- PHR2: involved in, IMP PMID:33316467
- NSHB1 (Anaerobic nitrite reductase NSHB1): involved in, IEP PMID:15695464

response to nitric oxide (biological process, GO:0071731)
- NSHB2: involved in, IEP PMID:15695464
- IRO2: involved in, IEP PMID:26793232
- NSHB1: involved in, IEP PMID:15695464

response to nitrite (biological process, GO:0080033)
- NSHB2: involved in, IEP PMID:15695464
- NSHB1: involved in, IEP PMID:15695464

response to nitrogen compound (biological process, GO:1901698)
- GDH1: involved in, IEP PMID:16120687
- GDH2: involved in, IEP PMID:16120687
- CGA1: involved in, IEP PMID:23548780

response to osmotic stress (biological process, GO:0006970)
- PYL5: involved in, IMP PMID:24474809
- CPK9: involved in, IMP PMID:24884869
- GLYI-11: involved in, IMP PMID:24661284
- HSFC1B: involved in, IMP PMID:22616023
- HSP24.1: involved in, IEP PMID:19135278

response to other organism (biological process, GO:0051707)
- CM-LOX1 (Lipoxygenase 7, chloroplastic): involved in, IDA PMID:7508918; involved in, IMP PMID:7508918; involved in, ISS PMID:7508918
- LOX1.1 (Linoleate 9S-lipoxygenase 2): involved in, IDA PMID:1597177; involved in, IMP PMID:1597177

response to oxidative stress (biological process, GO:0006979)
- ZFP36 (Zinc finger protein 36): involved in, IMP PMID:25071223
- STRK1: involved in, IEP PMID:29581216
- TRXH: involved in, IEP PMID:15618434
- ASR5: involved in, IMP PMID:27420922
- GLYI-11: involved in, IDA PMID:24661284
- MSRA4 (Peptide methionine sulfoxide reductase A4, chloroplastic): involved in, IDA PMID:19415325
- VTE1 (Probable tocopherol cyclase, chloroplastic): involved in, IMP PMID:21318489
- OAT: involved in, IMP PMID:23116672
- MSRB1 (Peptide methionine sulfoxide reductase B1, chloroplastic): involved in, IDA PMID:19415325

response to ozone (biological process, GO:0010193)
- APO1: involved in, IEP PMID:25923431; involved in, IDA PMID:25923431

response to photooxidative stress (biological process, GO:0080183)
- CEST: involved in, IMP PMID:20876334

response to red light (biological process, GO:0010114)
- AOC: involved in, IMP PMID:19184094; involved in, IMP PMID:14605232
- PSBS2: involved in, IEP PMID:9055819

response to salicylic acid (biological process, GO:0009751)
- Os01g0797600: involved in, IEP PMID:21831212
- AOC: involved in, IEP
- RCN1: involved in, IEP PMID:22996334
- WRKY62: involved in, IEP PMID:16528562; involved in, IEP PMID:17601827
- WRKY71: involved in, IEP PMID:16919842
- WRKY76: involved in, IEP PMID:17601827
- CATB: involved in, IEP PMID:29464319

response to salt (biological process, GO:1902074)
- STRK1: involved in, IEP PMID:19825577
- CATA: involved in, IEP
- RCN1: involved in, IEP PMID:22996334
- CATC: involved in, IEP
- CATB: involved in, IEP

response to salt stress (biological process, GO:0009651)
- GDH3: involved in, IEP PMID:23082824
- GL1-5: involved in, IEP PMID:19322663
- DREB2B: involved in, IMP PMID:20049613
- Os01g0797600: involved in, IEP PMID:19429605; involved in, IEP PMID:23420309; involved in, IMP PMID:19429605
- CYL4: involved in, IMP PMID:25974367
- TRM13 (tRNA:m(4)X modification enzyme TRM13): involved in, IMP PMID:28369540
- LTI6A: involved in, IEP PMID:15656983
- ABI5: involved in, IMP PMID:18236009
- PYL5: involved in, IMP PMID:24474809
- AOC: involved in, IMP PMID:25873666
- G6PGH1: involved in, IEP; involved in, IEP PMID:14672408
- NAC45: involved in, IDA PMID:19135985
- STRK1: involved in, IEP PMID:29581216
- GL1-1: involved in, IEP PMID:19322663
- TPP1: involved in, IGI PMID:17257172
- BZIP46: involved in, IMP PMID:20576316
- YCHF1: involved in, IDA PMID:23550829
- GLYI-11: involved in, IDA PMID:24661284
- SUV3: involved in, IEP PMID:23808500; involved in, IDA PMID:23808500
- GAP1: involved in, IDA PMID:23550829
- BZIP23: involved in, IMP PMID:18931143
- GL1-3: involved in, IEP PMID:19322663
- LOC_Os04g38630: involved in, ISS
- MSRA4: involved in, IMP PMID:19415325
- G6PGH2: involved in, IEP
- VTE1: involved in, IMP PMID:21318489
- GL1-6: involved in, IEP PMID:19322663
- OAT: involved in, IEP PMID:23116672
- HAL3: involved in, IMP PMID:19543273
- GDH2: involved in, IEP PMID:23082824
- WRKY71: involved in, IEP PMID:14645724

response to strigolactone (biological process, GO:1902347)
- D53 (Protein DWARF 53): involved in, IDA PMID:24336200; involved in, IDA PMID:24336215

response to sucrose (biological process, GO:0009744)
- ORC5 (Origin of replication complex subunit 1): involved in, IDA PMID:15939553
- ORC3: involved in, IDA PMID:15939553
- MYBS3: involved in, IEP PMID:12172034
- MYBS1: involved in, IEP PMID:12172034
- ORC1 (Origin of replication complex subunit 1): involved in, IDA PMID:10996242; involved in, IDA PMID:15939553
- ORC4 (Origin of replication complex subunit 4): involved in, IDA PMID:15939553
- MYBS2: involved in, IEP PMID:12172034

response to symbiotic fungus (biological process, GO:0009610)
- CBP (Calcium-binding protein CBP): involved in, IEP PMID:22212404

response to unfolded protein (biological process, GO:0006986)
- IRE1: involved in, IMP PMID:22050533

response to vitamin B2 (biological process, GO:0033274)
- AOC: involved in, IMP PMID:19729221

response to water deprivation (biological process, GO:0009414)
- ZEP: involved in, IMP PMID:11244106
- DREB2B: involved in, IMP PMID:20049613
- Os01g0797600: involved in, IEP PMID:19429605; involved in, IEP PMID:23420309; involved in, IMP PMID:19429605
- CYL4: involved in, IMP PMID:25974367
- LTI6A: involved in, IEP PMID:15656983
- ABI5: involved in, IMP PMID:18236009
- PYL5: involved in, IMP PMID:24474809
- MPK5: involved in, IMP PMID:12615946
- ACA5: involved in, IMP PMID:24128296
- ZFP36: involved in, IMP PMID:25071223
- BHLH148: involved in, IMP PMID:21332845
- G6PGH1: involved in, IEP
- CPK13: involved in, IMP PMID:10929125
- NAC45: involved in, IDA PMID:19135985
- STRK1: involved in, IEP PMID:19825577
- GL1-1: involved in, IEP PMID:19322663
- PYL9: involved in, IMP PMID:26362328
- CATA: involved in, IEP PMID:21398647; involved in, IEP
- ASR5: involved in, IMP PMID:27420922
- BZIP46: involved in, IMP PMID:20576316
- CATC: involved in, IEP PMID:21398647; involved in, IEP
- PP2C53: involved in, IMP PMID:26491145
- BZIP23: involved in, IMP PMID:18931143
- G6PGH2: involved in, IEP
- GL1-2: involved in, IEP PMID:19322663
- GL1-6: involved in, IEP PMID:19322663
- OAT: involved in, IMP PMID:23116672
- CEST: involved in, IMP PMID:20876334
- WRKY71: involved in, IEP PMID:14645724
- CATB: involved in, IEP PMID:21398647; involved in, IEP
- PYL3: involved in, IMP PMID:26362328

response to wounding (biological process, GO:0009611)
- CM-LOX1: involved in, IDA PMID:7508918; involved in, IMP PMID:7508918; involved in, ISS PMID:7508918
- Os01g0797600: involved in, IEP PMID:21831212
- AOC: involved in, IEP PMID:18786507; involved in, IEP PMID:14559225; involved in, IEP
- LOX1.1: involved in, IDA PMID:1597177; involved in, IMP PMID:1597177
- GAP1: involved in, IEP PMID:19086295
- WRKY71: involved in, IEP PMID:16919842

ribosome biogenesis (biological process, GO:0042254)
- LOC_Os03g61220: involved in, ISS
- LOC_Os05g49220: involved in, ISS

root cap development (biological process, GO:0048829)
- NAC076: involved in, ISS

root development (biological process, GO:0048364)
- FBA1: involved in, IMP PMID:15821984
- CKI1: involved in, IMP PMID:14535884
- PID: involved in, IMP PMID:17303594
- CLP: involved in, IMP PMID:28401568
- GNA1: involved in, IMP PMID:15849305
- PP2C53: involved in, IMP PMID:26491145
- WOX11: involved in, IMP PMID:19258439
- NAC048: involved in, IMP PMID:19453457
- EL5.1: involved in, IMP PMID:17559513

root hair elongation (biological process, GO:0048767)
- XXT1 (Probable xyloglucan 6-xylosyltransferase 1): involved in, IMP PMID:24834920

root meristem growth (biological process, GO:0010449)
- FSM: involved in, IMP PMID:18538315

root morphogenesis (biological process, GO:0010015)
- GCN5 (Histone acetyltransferase GCN5): involved in, IMP PMID:28487409

secondary shoot formation (biological process, GO:0010223)
- D27 (Beta-carotene isomerase D27, chloroplastic): involved in, IMP PMID:19470589
- CCD8B: involved in, IMP PMID:17655651
- CCD7: involved in, IMP PMID:17092317
- D14 (Strigolactone esterase D14): involved in, IMP PMID:19542179

seed abscission (biological process, GO:0097548)
- AP2-5: involved in, IMP PMID:22408071

seed development (biological process, GO:0048316)
- MADS29: involved in, IMP PMID:22408076
- FIE1: involved in, IMP PMID:23150632
- ESV1: acts upstream of or within, IMP PMID:34367195
- GRF4: involved in, IMP PMID:27250747
- MADS6: involved in, IMP PMID:19820190
- GIF1: involved in, IMP PMID:29051769; involved in, IMP PMID:27107174

seed germination (biological process, GO:0009845)
- ABI5: involved in, IMP PMID:22071266
- PYL5: involved in, IMP PMID:22071266
- PYL9: involved in, IMP PMID:26362328
- PYL3: involved in, IMP PMID:26362328
- SAPK2: involved in, IMP PMID:22071266
- PP2C30: involved in, IMP PMID:22071266

seed growth (biological process, GO:0080112)
- MADS6: involved in, IMP PMID:19820190

seed maturation (biological process, GO:0010431)
- SUS2: involved in, IMP PMID:11910009

seedling development (biological process, GO:0090351)
- ABI5: involved in, IMP PMID:22071266
- PYL5: involved in, IMP PMID:22071266
- SAPK2: involved in, IMP PMID:22071266
- PP2C30: involved in, IMP PMID:22071266

self proteolysis (biological process, GO:0097264)
- ADL1: involved in, ISS

serotonin biosynthetic process (biological process, GO:0042427)
- TDC1 (Tryptophan decarboxylase 1): involved in, IDA PMID:32595985; involved in, IDA PMID:17763868; involved in, IDA PMID:19439571
- CYP71P1 (Tryptamine 5-hydroxylase): involved in, IDA PMID:20150424; involved in, IDA PMID:23521226
- TDC2 (Tryptophan decarboxylase 2): involved in, IDA PMID:19439571

shikimate metabolic process (biological process, GO:0019632)
- SK2: involved in, IDA PMID:15891897
- SK1: involved in, IDA PMID:15891897
- SK3: involved in, IDA PMID:15891897

shoot system development (biological process, GO:0048367)
- RCN11 (Beta-1,2-xylosyltransferase RCN11): involved in, IMP PMID:26025522
- PID: involved in, IMP PMID:17303594
- CLP: involved in, IMP PMID:28401568
- RTFL3: involved in, IMP PMID:25701405

short-day photoperiodism (biological process, GO:0048572)
- HD3A: involved in, IMP PMID:12407188
- HD1: involved in, IEP PMID:11148291

short-day photoperiodism, flowering (biological process, GO:0048575)
- HD3A: involved in, IMP PMID:17446351
- EHD2: involved in, IMP PMID:18790997; involved in, IMP PMID:18725639; involved in, IMP PMID:18774969

sialic acid transport (biological process, GO:0015739)
- CSTLP1 (CMP-sialic acid transporter 1): involved in, IDA PMID:19822337

siderophore biosynthetic process (biological process, GO:0019290)
- DMAS1: involved in, IDA PMID:16926158

silicic acid import across plasma membrane (biological process, GO:0015708)
- NIP2-1 (Aquaporin NIP2-1): involved in, IMP PMID:16572174

skotomorphogenesis (biological process, GO:0009647)
- BRI1: involved in, IMP PMID:11006334
- CYP85A1: involved in, IMP PMID:12445121
- CYP724B1: involved in, IMP PMID:15705958

sodium ion homeostasis (biological process, GO:0055078)
- RCN1: involved in, IMP PMID:24908511

sodium ion transmembrane transport (biological process, GO:0035725)
- HKT1;3 (Cation transporter HKT1;3): involved in, IDA PMID:19482918
- HKT1;5: involved in, IDA PMID:28488420
- HKT1;1 (Cation transporter HKT1;1): involved in, IDA PMID:19482918

sodium ion transport (biological process, GO:0006814)
- HKT2;1: involved in, IDA PMID:17541409

somatic embryogenesis (biological process, GO:0010262)
- SERK2: involved in, IMP PMID:15968510

specification of carpel identity (biological process, GO:0010094)
- SL1: involved in, IMP PMID:19453444
- MADS6: involved in, IMP PMID:19820190
- DL: involved in, TAS PMID:19820190

specification of floral organ identity (biological process, GO:0010093)
- MADS4 (MADS-box transcription factor 4): involved in, IMP PMID:9869408
- MADS1: involved in, IMP PMID:19820190
- MADS17 (MADS-box transcription factor 17): involved in, IMP PMID:19820190
- MADS6: involved in, IMP PMID:19820190
- Os04g0580700: involved in, IGI with UniProtKB:Q6EU39 PMID:19820190

specification of floral organ number (biological process, GO:0048833)
- YAB1 (Protein YABBY 1): involved in, IMP PMID:15604733
- MADS6: involved in, IMP PMID:19820190
- FOR1 (Polygalacturonase inhibitor 1): involved in, IMP PMID:14750524
- FON1: involved in, IMP PMID:15509765; involved in, IMP PMID:16511358

specification of ovule identity (biological process, GO:0010622)
- MADS13: involved in, TAS PMID:19820190
- MADS21 (MADS-box transcription factor 21): NOT involved in, TAS PMID:19820190

specification of stamen identity (biological process, GO:0010097)
- MADS4: involved in, TAS PMID:19820190
- MADS3 (MADS-box transcription factor 3): involved in, TAS PMID:19820190
- SL1: involved in, IMP PMID:19453444
- MADS2 (MADS-box transcription factor 2): involved in, TAS PMID:19820190
- MADS16 (MADS-box transcription factor 16): involved in, TAS PMID:19820190

spermidine catabolic process (biological process, GO:0046203)
- PAO3 (Polyamine oxidase 3): involved in, IDA PMID:21796433
- PAO7 (Polyamine oxidase 7): involved in, IDA PMID:24634478

spermine catabolic process (biological process, GO:0046208)
- PAO3: involved in, IDA PMID:21796433
- PAO4 (Polyamine oxidase 4): involved in, IDA PMID:21796433
- PAO7: involved in, IDA PMID:24634478
- PAO1 (Polyamine oxidase 1): involved in, IDA PMID:24105034
- PAO5 (Polyamine oxidase 5): involved in, IDA PMID:21796433
